# MP:0002362 abnormal spleen marginal zone morphology

Organism: Mus musculus
Source: Enrichr library MGI Mammalian Phenotype 2017
Set type: genes associated with a phenotype

Genes (27):
Eps15 Mybl1 Nfkb2 Pcsk1 Aire HLA-DQB1 Lta Prkcz Fen1 S1pr2 Marco Ikzf3 Dlk1 Sh3bp2 Cdh17 Malt1 Tnf Cxcl13 Notch2 Cyld Tnfsf11 Ighm Fzd9 Trp53 Tlr8
Bcl2l11 Ltb
